Organism: Mus musculus
Source: DoRothEA, low-confidence levels D and E
Confidence scale: A (highest, curated) to E (lowest, predicted from motifs or co-expression)

Confidence E, positive mode of regulation (420):
Agrn, Ppp2r2b, St6gal2, Ly75, Pla2r1, Slc35f3, D630003M21Rik, Fgfr2, Cacna1f, Lsamp, Sf3b1, Frmd4b, Tspoap1, Gprasp1, Ldoc1, Ralgps1, Myo5c, Slc44a5, Hells, Megf10, Ift80, Chd6, Zswim5, Tmem255a, Atp13a4,
Pitpnm3, Itgb8, Mdk, Sh3rf2, Zfp28, Plekha6, Mtmr3, Clasp2, Ark2c, Dcst1, Gramd2a, Lgr6, Slc18b1, Hmgn1, Gulp1, Grid2ip, Hcn3, Tmem237, Trmt9b, Ttc34, Ccdc69, Eif4ebp1, Nr3c2, Cenpc1, Ndufaf2,
Zfp821, Frmd6, Bex1, Neo1, Entpd2, Vangl2, Aldh7a1, Rps6ka6, Zfp78, Gramd1c, Wdfy2, Cd46, Rnf170, Hhat, Nhsl3, Obscn, Erbb2, Afdn, Nap1l3, Adamtsl3, Trim17, Bphl, Snx30, Col4a5, Reps1,
Tent5c, Casp2, Nipal2, Sema5a, Dmc1, Lgr4, Cacna1d, Enpp5, Eif3i, Relch, Btc, Pclo, Slfn8, Vash2, Abca5, Slitrk5, Actr1a, Pard6g, Prss12, Clcn5, Ky, Mreg, Pof1b, Kctd1, Ip6k2,
Dop1a, Robo2, Arnt2, Mgme1, Rap1gap, Akap9, Dennd1b, Thumpd2, Large2, Tom1l2, Tceal7, Sytl2, Pnma3, Nup62cl, Cdhr1, Ccl28, Slc22a17, Ccsap, Crispld1, Rsph1, Erbb3, Ankrd6, Zfp536, Etl4, Scn8a,
Ptprd, Npm2, Cgnl1, Cracr2a, Ifitm7, Vsnl1, Tmem37, Dmkn, Pkn2, Phka2, Cfap43, Gramd2b, Psma7, Alcam, Cyp4a10, Nhlrc3, Htr4, Cask, Ccdc120, Lmo7, Ankrd13a, Prkcz, Tnfrsf19, Trmt2b, Rab40b,
Slx4ip, Etv4, Bex6, Naaladl2, Fam161a, Ccdc68, Kdm6a, Magi1, Carmil1, Sult3a1, Clybl, Smim10l2a, Noxa1, Dok6, Pik3c2g, Magee1, Rbm41, Drap1, Nab1, Tceal5, N4bp2, L3mbtl1, Prom1, Senp7, Ahcyl2,
Mbnl3, Tada1, Sdr42e1, Ptpn21, Sult3a2, Slfn9, Podnl1, Spin4, Reep1, Tia1, Sptlc3, Cds1, Slc25a40, Tceal3, Slc44a3, Ptch1, Grik2, Bcl11a, Cdc42bpg, Peg10, Col9a2, Nynrin, Gsto2, Adrm1, Mycl,
Carns1, Sult5a1, Ppp2r3a, Nfrkb, Zdhhc15, Aco1, Slc16a5, Ifitm1, Nsun7, Armcx4, Nipsnap1, Shtn1, Ank3, Als2cl, Gpi1, Fancl, Fam110c, Glt8d2, Scn2a, Ccdc191, Sema4d, Slf2, Cyp4a31, Rtkn2, Efhc1,
Myo10, Gins2, Tarbp1, Sema4g, Kif22, Mst1, Tfe3, Mboat1, Fmo5, Slc9c1, Gnb5, Arhgap44, Gpatch4, Sh3yl1, Plin2, Hlf, Kif1c, Chd3, Ppip5k2, Psd2, Myo5b, Vsig10, Plch2, Slc16a9, Pon3,
Cenpk, Plekhg4, Trpc1, Lrp6, Chmp4c, Sema6d, Mtmr1, Lig1, Ephb6, Chodl, Rgs7bp, Gprasp2, Frrs1l, Rcan3, Ptk7, Ano9, Rabgap1l, Trim2, Stard5, Etnk1, Radx, Oca2, Ifitm6, Tmem168, Dixdc1,
Cul4b, Clstn1, Epha10, Kif21a, Sgk3, Col9a1, Ptn, Mppe1, Agbl2, Kcnab3, Nkpd1, Psmd8, Acadl, Npnt, Pgap3, Pllp, Bex2, Trpm3, Ccdc138, Gpld1, Srgap3, Tmem98, Ica1l, Ofd1, Sorl1,
Ifrd2, Thsd4, Ocln, Igsf3, Pcdh7, Mbip, Ncoa2, Fgfr3, Clxn, Brsk1, Hsd11b2, Bcl7b, Srpx2, Appl2, Cntn1, Pak1, Hook1, Ptpn3, Zfp827, Sgsm1, Smo, Trpv6, Sepsecs, Zc2hc1a, Zmym4,
Fmo4, Il20ra, Vps36, Ifitm2, Zfp185, Cplane1, Rab11fip4, Patj, Unc80, Fam167a, Tceal6, Rcor3, Dennd11, Pfdn2, Hmgn5, Plekha5, Nap1l2, Lamp5, Cnnm4, Ptpn4, Trim45, Ermap, Sox6, Med14, Il17re,
Tbc1d32, Wls, Stox2, Rest, Carmil3, Ap1g2, Mtmr11, Myh10, Map3k1, Acsf2, Ankmy1, Meis2, L3mbtl4, Ovch2, Dlg2, Psip1, Cyp4a32, Sostdc1, Cep126, Capn6, Cyp4a30b, Dlg3, Gdap1, Rab27b, Arhgap32,
Parvb, Adam22, Apba1, Arhgef9, Tab3, Tspyl4, Fam98c, Lypd6, Wdr31, Efnb3, Gprin2, Bex4, Armcx5, Eeig1, Syngr1, Arap2, Gucy2c, Ninl, Ints6l, Zc3h12b, Lrrn2, Spin1, Pld5, Rnf43, Tspan6,
Zdhhc6, Macc1, Susd4, Pcbd2, Vma22, Ifitm3, Mboat2, Samd12, Sall2, Kcnh8, Map7d1, Col16a1, Sbk1, Samd5, Tex9, Atp10d, Ssx2ip, Pde6b, Celsr2, Nalcn

Transcription factor: Zfp711 (zinc finger protein 711)
